microRNA: mmu-miR-384-5p
Species: Mus musculus
Database: DIANA-TarBase v9

Targets supported by HITS-CLIP (303):
Abat, Abhd17b, Abl2, Acp2, Acvr1, Adam9, Adarb1, Adcy1, Aff4, Aggf1, Ago1, Ago3, Ahnak, Akap11, Ank2, Ank3, Ankrd17, Ankrd52, Anxa1, Apba1, Apc, Arfgef3, Arid4b, Arid5b, Arl15,
Arpc5, Atf4, Atl2, Atl3, Atp2a2, Atp2b2, Atp8a1, Atrx, Azin1, B3gat1, Bach2, Bltp1, Brinp2, Bsn, Btbd7, Bzw2, C9orf72, Camk2d, Camk2n1, Camkk2, Ccdc71l, Ccnd1, Ccne2, Ccnjl, Cd164,
Cd81, Cdc123, Cdc42, Cdh2, Cdk19, Celf3, Celf4, Celf5, Cep350, Chd1, Chl1, Chst2, Chsy1, Clasp2, Clcn3, Cldnd1, Clip1, Cnot6l, Col9a3, Csnk1g1, Cthrc1, Ctps1, Cxadr, Dab1, Dcaf12,
Dcaf7, Dcp1a, Ddit4, Ddx5, Ddx6, Dgkh, Dio2, Dmxl2, Dock9, Dpysl2, Dyrk2, Edem3, Ednra, Egfr, Eif5a2, Elfn2, Elovl5, Elp3, Epha4, Erlin1, Fam117b, Fam168b, Fam91a1, Fat2, Fbxo42,
Fcho2, Fgfr3, Foxn2, Gabra2, Galnt17, Galnt7, Gas7, Gja1, Glce, Gnao1, Gpi1, Gpm6a, Gpr158, Grm5, Hectd1, Hipk3, Hnrnpm, Hnrnpu, Huwe1, Id2, Ier5, Ifnar1, Ifngr2, Igsf9b, Il2rb,
Inhba, Inhbb, Ints8, Itfg1, Itsn1, Jade3, Jakmip2, Jph4, Kalrn, Katnbl1, Kcnk9, Kctd7, Kif1a, Kmt2e, Lamc1, Large1, Larp1, Ldhb, Lepr, Lgi1, Lhx1, Lif, Lifr, Lnpep, Lrp8,
Marchf6, Marcks, Mat2a, Mbnl2, Mcf2l, Mecp2, Med13, Mex3b, Mia3, Mib1, Mkrn3, Mon2, Mt1, Mtdh, Mxd4, Naa25, Nbea, Ncam1, Nedd4, Nedd4l, Neto2, Nfat5, Nfib, Nmt1, Nol4l,
Npepps, Nras, Nrep, Nrxn3, Nsf, Nsg1, P4ha2, Parp6, Pcdh10, Pcgf3, Pclo, Pdgfra, Pfn2, Pgm2l1, Pheta1, Pik3r1, Pitpnm2, Plekha1, Plp1, Plxna2, Plxnc1, Pogz, Ppp1r12a, Ppp3ca, Ppp3r1,
Prr12, Prrt2, Prune2, Ptprz1, Pura, Purb, Qki, Rab11a, Ralgapa1, Rbm12, Rbm7, Rc3h2, Rcor1, Reep1, Reep3, Rev3l, Rfx3, Rgs8, Rhob, Rictor, Rnf128, Rnf44, Rps6ka3, Rps6ka5, Rtn1,
Rtn4r, Samd4, Samd8, Scaper, Scn1a, Scn2a, Scn3a, Scn8a, Scyl2, Sec61a2, Sema3a, Sema6d, Septin11, Serinc1, Sesn3, Setd2, Sh3pxd2a, Sirt1, Skil, Skp1, Slc16a1, Slc1a2, Slc30a4, Slc30a7, Slc39a10,
Slco1c1, Smarca5, Smarcc2, Snapc1, Snx18, Sorbs2, Sparcl1, Srsf7, Ssr3, St8sia4, Steap2, Stox2, Stxbp5, Sugt1, Svop, Synpr, Tab2, Tcf4, Tenm3, Tfrc, Tgfbr1, Timp3, Tle1, Tmcc1, Tmem108,
Tmem151b, Tmem62, Tmod2, Tnik, Tnrc6a, Tprkb, Tpst1, Trim37, Trip12, Tusc3, Ubr1, Ugt8a, Unc5c, Uri1, Usb1, Usp2, Usp48, Vopp1, Vps13c, Wipf1, Ywhag, Zbtb20, Zcchc14, Zcchc2, Zdhhc20,
Zeb1, Zhx1, Zmym4
